microRNA set: endopolyphosphatase activity (GO:0000298)
Species: Homo sapiens
Database: miEAA, GO Annotations indirect mature

microRNAs (202):
hsa-miR-550b-3p, hsa-miR-4786-5p, hsa-miR-541-3p, hsa-miR-1279, hsa-miR-4797-5p, hsa-miR-4768-5p, hsa-miR-4436b-3p, hsa-miR-512-3p, hsa-miR-1912-3p, hsa-miR-4659b-3p, hsa-miR-200c-5p, hsa-miR-4423-5p, hsa-miR-4653-3p, hsa-miR-3185, hsa-miR-6895-3p, hsa-miR-7703, hsa-miR-8073, hsa-miR-744-3p, hsa-miR-1224-3p, hsa-miR-9500, hsa-miR-548e-5p, hsa-miR-3616-3p, hsa-miR-504-3p, hsa-miR-5699-3p, hsa-miR-6794-3p,
hsa-miR-30c-2-3p, hsa-miR-766-3p, hsa-miR-6728-3p, hsa-miR-654-5p, hsa-miR-6832-5p, hsa-miR-1295b-5p, hsa-miR-372-5p, hsa-miR-6878-3p, hsa-miR-204-5p, hsa-miR-371b-5p, hsa-miR-129-5p, hsa-miR-449a, hsa-miR-367-5p, hsa-miR-514a-5p, hsa-miR-6513-3p, hsa-miR-6778-5p, hsa-miR-197-3p, hsa-miR-3922-3p, hsa-miR-520b-3p, hsa-miR-6873-5p, hsa-miR-616-5p, hsa-miR-6871-5p, hsa-miR-4456, hsa-miR-6769b-5p, hsa-miR-6801-5p,
hsa-miR-192-5p, hsa-miR-10b-5p, hsa-miR-6514-5p, hsa-miR-4524a-3p, hsa-miR-6878-5p, hsa-miR-329-3p, hsa-miR-221-5p, hsa-miR-373-5p, hsa-miR-4639-3p, hsa-miR-7843-5p, hsa-miR-106a-5p, hsa-miR-7158-3p, hsa-miR-5190, hsa-miR-557, hsa-miR-5693, hsa-miR-30c-5p, hsa-miR-20b-5p, hsa-miR-3170, hsa-miR-302b-3p, hsa-miR-548c-3p, hsa-miR-593-3p, hsa-miR-5006-3p, hsa-miR-767-3p, hsa-miR-143-5p, hsa-miR-6731-5p,
hsa-miR-520g-3p, hsa-miR-93-5p, hsa-miR-6828-3p, hsa-miR-6732-3p, hsa-miR-339-5p, hsa-miR-4708-5p, hsa-miR-633, hsa-miR-6818-3p, hsa-miR-6835-3p, hsa-miR-4757-5p, hsa-miR-6744-3p, hsa-let-7f-5p, hsa-miR-1180-5p, hsa-miR-302a-5p, hsa-miR-8485, hsa-miR-4282, hsa-miR-603, hsa-miR-6758-3p, hsa-miR-4755-5p, hsa-miR-520e-3p, hsa-miR-526b-3p, hsa-miR-6809-3p, hsa-miR-449b-5p, hsa-miR-153-5p, hsa-miR-7705,
hsa-miR-7157-5p, hsa-miR-5698, hsa-miR-136-5p, hsa-miR-3135b, hsa-miR-150-5p, hsa-miR-6833-3p, hsa-miR-8055, hsa-miR-7106-3p, hsa-miR-6499-3p, hsa-let-7a-5p, hsa-miR-623, hsa-miR-4753-3p, hsa-miR-4632-5p, hsa-miR-34c-5p, hsa-miR-3622b-5p, hsa-miR-100-3p, hsa-miR-20a-5p, hsa-miR-4325, hsa-miR-4659a-3p, hsa-miR-5007-3p, hsa-miR-106b-5p, hsa-miR-4699-5p, hsa-miR-507, hsa-miR-373-3p, hsa-miR-3941,
hsa-miR-122-5p, hsa-miR-5587-5p, hsa-miR-302c-3p, hsa-miR-6769a-5p, hsa-miR-484, hsa-miR-6832-3p, hsa-miR-4684-5p, hsa-miR-4534, hsa-miR-3652, hsa-miR-362-3p, hsa-miR-31-5p, hsa-miR-493-5p, hsa-miR-1233-5p, hsa-miR-3664-5p, hsa-miR-6805-3p, hsa-miR-550a-3p, hsa-miR-9-3p, hsa-miR-500b-3p, hsa-miR-6788-5p, hsa-miR-4310, hsa-miR-6505-3p, hsa-miR-520d-3p, hsa-miR-6879-5p, hsa-miR-4714-5p, hsa-miR-519d-3p,
hsa-miR-1253, hsa-miR-3155a, hsa-miR-186-3p, hsa-miR-302e, hsa-miR-215-5p, hsa-miR-203b-3p, hsa-miR-4421, hsa-miR-302d-3p, hsa-miR-3176, hsa-miR-8060, hsa-miR-4312, hsa-miR-6855-5p, hsa-miR-526b-5p, hsa-miR-3938, hsa-miR-6890-5p, hsa-miR-10a-5p, hsa-miR-34a-5p, hsa-miR-371a-5p, hsa-miR-6747-3p, hsa-miR-16-5p, hsa-miR-92a-2-5p, hsa-miR-17-5p, hsa-miR-6778-3p, hsa-miR-520h, hsa-miR-520a-3p,
hsa-miR-6734-3p, hsa-miR-30c-1-3p, hsa-miR-7973, hsa-miR-143-3p, hsa-miR-372-3p, hsa-miR-8085, hsa-miR-6501-5p, hsa-miR-4291, hsa-miR-4422, hsa-miR-6088, hsa-miR-1179, hsa-miR-302a-3p, hsa-miR-6875-3p, hsa-miR-6735-5p, hsa-miR-1267, hsa-miR-8082, hsa-miR-212-5p, hsa-miR-617, hsa-miR-4430, hsa-miR-4770, hsa-miR-211-5p, hsa-miR-7114-3p, hsa-miR-361-3p, hsa-miR-3155b, hsa-miR-5089-5p,
hsa-miR-338-5p, hsa-miR-520c-3p
